Organism: Drosophila melanogaster
Source: FlyBase phenotype annotations (phenotypic class, or the anatomical structure affected)

Genes whose perturbation gives this phenotype (1):
- dsh (dishevelled): dsh<75> (somatic clone)

Phenotype: pleural wing sclerite
Ventrally located sclerite of the wing hinge, located immediately posterior to the pleural wing process (FBbt:00004595) and distal to the axillary pouch (FBbt:00004745).
Identifier: FBbt:00004733
Synonyms: pleural sclerite
Parent terms: is a wing sclerite
